Set: systemic lupus erythematosus
Species: Homo sapiens
Database: Enrichr library OMIM Disease
Set type: genes associated with a disease
Resource: http://www.omim.org/downloads

Genes (27):
SLEN2, TREX1, CR1, CR2, C4A, PTPN22, CD4, FCGR2B, PDCD1, STAT4, DNASE1, FASLG, SLEB3, IRF5, TLR5, SLEN1, BANK1, SLEN3, ITGAM, SLEB4, FCGR3A, SLEB7, SLEB5, SLEB12, SLEH1,
SLEB13, SLEB8
